microRNA set: RP11-875O11.1
Species: Homo sapiens
Database: miEAA, NPInter mature

microRNAs (12):
- hsa-miR-106a-3p
- hsa-miR-138-2-3p
- hsa-miR-147b-3p
- hsa-miR-199a-5p
- hsa-miR-199b-5p
- hsa-miR-28-3p
- hsa-miR-296-3p
- hsa-miR-3139
- hsa-miR-3184-3p
- hsa-miR-423-5p
- hsa-miR-488-3p
- hsa-miR-708-3p
